VDAC1
Homo sapiens, Harmonizome dataset Pathway Commons Protein-Protein Interactions

voltage-dependent anion channel 1. This gene encodes a voltage-dependent anion channel protein that is a major component of the outer mitochondrial membrane. The encoded protein facilitates the exchange of metabolites and ions across the outer mitochondrial membrane and may regulate mitochondrial functions. This protein also forms channels in the plasma membrane and may be involved in transmembrane electron transport. Alternate splicing results in multiple transcript variants. Multiple pseudogenes of this gene are found on chromosomes 1, 2 3, 6, 9, 12, X and Y.[provided by RefSeq, Sep 2010] (NCBI Entrez Gene Database, 7416)

Link: http://www.ncbi.nlm.nih.gov/gene/7416
Set type: interacting protein
Association: protein-protein associations from low-throughput or high-throughput protein-protein interaction data
Measurement: association by data aggregation

Genes (1255):
LDHA, ALDH1B1, NPTN, RPL29, TM9SF2, CCDC47, TIMM13, MRPL21, RFC4, KPNB1, SLC25A18, MCM5, BAG2, FKBP4, CANX, ANXA2, HACD3, GNAZ, DAD1, FERMT3, NUDT21, GLUD1, HBG2, MRPS22, MCAT,
SRPRB, MSN, NUP155, NME2P1, MAOA, ATP5MF, RPS3A, SRM, SHMT2, CIRBP, C9orf163, RPS20, NDUFA9, PIK3R2, H2BC11, CAPRIN1, ALDH5A1, TUBB6, LMAN2, TIMM10, GLRX3, PTRH2, TMLHE, PRRC2C, GATAD2A,
OPCML, CORO1C, UCK2, AIMP2, PPP1CA, BOLA2, CCT2, CYC1, SYNGR1, AFG3L2, MYL4, MAVS, PSMA6, COX6B1, MBD3, MRPS15, SYT2, CYB5R3, MDC1, TTC1, HSD17B10, ESYT1, COX4I1, FUBP3, TRIM28,
MRPL4, UBE2S, TAGLN2, CDK1, TIMMDC1, MTX2, RTN4, SSR3, UGGT1, PHF5A, MTA1, RAB1B, S100A11, MRPS16, DHRS7B, HNRNPR, PSMB1, TNPO1, EIF4A3, HSPA4L, MYO18A, RPS4X, ANXA3, ARF5, MRPL44,
PSMC5, ALDOC, RPL38, SEC31A, CLPX, H4C6, AGK, SDHB, EIF3B, HDHD5, ELAVL1, LYPLA1, ATP1A1, ARL8A, DHX30, PSMA7, H1-5, TFRC, TMED10, PPP2CA, UBL5, ELOC, MAGED1, ZNG1F, HSPA9,
ACTR2, GLS, EIF3I, YWHAB, FOXK2, MRPS10, MRPL40, TCERG1, RPS12, FBN2, PPT1, MRPS24, KRT7, HUWE1, RPS16, YTHDF2, CHCHD3, DSC3, BYSL, PPP1CB, HBA2, MRPS35, ATAD3A, RBM3, PGAM5,
MRPS17, TECR, RPL14, GTF3C5, CSNK1A1L, ESYT2, MRPL2, YWHAE, RARS1, RANBP9, LRRC59, HNRNPD, HMGB2, CTNND1, CTSG, VPS35, ELOB, NAPA, UFM1, PPP2R1B, EEF1E1, RAD23A, NAT10, PMPCA, RAVER1,
ARF1, ALDH18A1, CNBP, TNS2, RPS10, NDUFS7, MRPS18B, SLC25A13, BSG, STMN1, ATP2A2, PRDX5, S100A2, DNAJC7, COPA, RAB35, ERP29, AFDN, HNRNPA1, GNB1, RPL6, DECR1, PCCB, SLC25A1, PFKP,
HBE1, RBMX, CLTC, RPUSD3, RPL23, AGFG1, PNP, NOMO3, MAIP1, UQCRC2, VTA1, PRNP, ME2, RARS2, FOXK1, RPL7, RAC2, CALM1, SNRPF, ARL8B, COASY, PTPN23, HSP90AA1, PNPT1, SMARCA5,
UBE2NL, FLOT2, PSMB2, LMAN1, CCT7, RPL31, CBX3, SLC39A7, SND1, SUGP1, MRPL48, RPS18, LMNB1, CEPT1, PPA1, H3-4, RFC3, RPS11, PCBP2, PRDX3, STX1A, RAB2A, CTSD, MRPS7, TPI1,
FAM162A, CA4, RFT1, FH, AARS1, MACROD1, TPP1, PFN1, OSGEP, MRPS14, FASTKD1, BZW1, PDHA1, DDX3X, PKM, SUN1, NSUN4, IST1, HSP90B1, EEF2, ASB17, CCDC85C, PSMD6, ATP5MG, MRPL50,
PRDX4, MYH9, KRT18, GLUD2, DHCR7, CALU, MCM2, STAT1, ABCE1, RAP1B, TRUB2, PUM1, MRPS25, GTF3C1, SERBP1, KLHL40, RAN, BCL2, SUMO4, SIRPA, PPP2CB, ATP5PO, NUP210, SYNJ2BP, STUB1,
RAP2B, IGF2R, S100A10, PGRMC1, CHCHD1, EIF4E, SERPINH1, PDIA3, HAX1, ATP5F1D, RPL22, HNRNPA3, S100A8, XPO5, MGME1, SLC25A5, SRP14, GP1BB, TALDO1, SRSF2, GRSF1, EIF6, M6PR, KRT9, LETM1,
MSI2, ST13, FAF2, CAPZB, ANXA6, MPO, MARS1, IFIH1, TOMM20, DNAJA2, VDAC3, ACO2, CHMP4B, U2AF2, IARS1, DAZAP1, MTIF2, IGF2BP1, CSE1L, NTPCR, ATP1B3, HEATR1, TPM4, HSPB1, DPM1,
CTSH, YES1, RAB5C, RPSA, HSPE1, DDB1, CBL, PTPN1, CAPN6, CCDC124, RALY, TTLL12, SF1, TUBB4B, GID8, RPL15, RPS9, TIMM50, HNRNPK, ERP44, AURKB, CTNNB1, TRAFD1, DHRS2, ATP5MK,
LDHAL6A, RPL27A, HSPD1, BASP1, UBA52, SLC16A1, PUS1, DHX16, TARDBP, KIF2C, RPN2, TUBB, MRM3, MRPS30, TRAF6, SEC61B, HSPA4, ERLIN1, FARS2, MRPL43, PDK3, TWNK, WDR36, NSUN2, PRKCSH,
MRPS27, MRPL32, HNRNPM, VAMP8, THY1, KRT1, STX1B, CYCS, MTHFD2, PSMA4, BCAP31, TFB1M, PCM1, ASAH1, RPL21, RUVBL2, CAP1, DDX5, CACYBP, YARS2, COPG2, PHGDH, KARS1, RBBP4, DNAJB1,
TOMM34, SLC37A4, RAC1, LCK, HADHA, EPB41L3, ITGA5, RBFA, EIF4G1, CLTA, TMED2, MRPL27, MTREX, GNAI2, AP2A1, ITGB4, COX6C, ANKRD17, PCMT1, COXFA4, ESD, MLF2, FASTKD2, TACSTD2, THNSL1,
AHCY, KRT10, IKBKB, MTHFD1, H2BC13, MICOS13, RCC1L, PRDX2, LARS1, MAD2L1, COX5A, PABPC1, ATAD3B, SNRNP70, DAP3, ABCB7, ATP2A3, COX6A1, CCT8, RPL10A, MRPS26, EPS15, RCC2, RIPK2, AHSG,
MAT2A, SV2A, RPS8, MALSU1, NDUFA13, HYOU1, NDUFS5, MRPL16, ECH1, PPIL1, ATP5PD, SLC2A1, HSPA1B, MCC, EIF3A, TBK1, HLA-B, APOD, CDC42EP1, TBC1D15, STOML2, RPS14, TPM1, SRSF9, TNPO2,
PI4KA, UBE2N, ITSN2, MACF1, TIMM23, TIMM21, NEK1, MCM6, MRPL15, MTOR, TEFM, LAMP1, MRPL3, NDUFS3, NAA15, MGAT4B, SCO2, RPL8, MRPS9, BCL2L11, TARS1, ACTN1, ATF2, SAMM50, MRPL20,
PGAM1, TYMS, PRTN3, TUBB2B, MYL6, YWHAZ, SCAMP3, P4HB, GFAP, CHCHD2, MRPL9, DBN1, GLB1, NDUFA2, CLIC1, MRPS28, PSMD13, DNAJA4, FLNA, RBBP7, VAPA, CCT4, TARS2, PNKD, MRPS23,
EIF5A, PPIB, RPS3, GTPBP4, NDUFS2, ITGA4, EMD, IGHG1, VAMP3, FAR1, ALYREF, RPUSD4, RUVBL1, KIAA2013, DYNC1H1, OSBPL8, NEGR1, PAFAH1B3, EBNA1BP2, CCAR1, SART3, ACOT9, RPS2, SUPV3L1, RPL23A,
HADHB, CDK2, DNAJB11, CAPNS1, QARS, KIDINS220, CAPZA1, RPS15A, PDCD6, SEPTIN11, RPL13, MRM1, UBB, DIMT1, FKBP8, ACOT8, ACAT1, APOE, NME4, MIF, RAB11A, PPP2R5E, ACAA2, PSMD9, ARL2,
RPLP2, SDHA, SYK, TUBA1B, PSME3, UBR4, HNRNPH1, STAT3, GMPS, SLC25A10, HNRNPA2B1, CNP, NDUFA8, STOM, SLC1A5, GNAO1, TPR, IMPDH2, PABPC4, PSMA3, SDF2, SLC25A4, PSMD11, PMVK, EPS15L1,
MARCKS, PPP2R5C, QKI, PRORP, SLC25A6, RPL18A, TFAM, LRPPRC, HBG1, EPRS1, MMS19, CYP19A1, EEF1B2, HK1, MTRES1, SARS2, CCT3, RPL18, ILF3, COLGALT1, ARF4, TRAP1, KDELR2, SFXN3, SLC25A33,
DBT, UQCRFS1, MRPL1, EPN1, TRAF2, NIPSNAP1, CKMT1A, SLC25A11, NUP214, CS, METTL17, TOMM70, PSMA5, MDM2, THOC2, MRPL24, MME, GLDC, RPL12, ASPH, ECSIT, CLN6, MCM7, ATP5ME, COPB1,
HNRNPL, SRP9, LZTR1, DIRAS2, EIF4A1, RPL4, HSPA5, TLN1, IPO7, MDH2, MOV10, FANCD2, SEPTIN7, SSBP1, UBAP2L, USP7, NQO1, NOA1, ALDH1L2, UPF1, CPT2, TMPO, BCL2L1, PON2, GPM6A,
RANBP1, MATR3, RPL10, TOMM40, CALR, STT3A, BLVRB, RPS25, DDOST, MRPL17, RPL36, PGK1, ERLIN2, IRF3, RPL26, MBNL1, KRT16, APP, TP53, UBC, G3BP1, LYPLA2, CHP1, H2BC7, SQOR,
GADD45GIP1, UBE2C, HNRNPDL, ENDOD1, FLAD1, VIM, PRDX1, SNRPA1, FLNC, ALDH2, KRTCAP2, RPS27, PHB1, RCN2, CHD4, TCP1, PPP2R1A, SEL1L, ACSM3, RPL35, SPTLC1, LARP1, GSTK1, MCL1, DNMT1,
COX17, GABARAPL2, TUFM, MRPL46, ABHD12, MRPL41, SFPQ, YARS1, CLPP, A2M, NUP205, MMUT, MTG1, RPL24, AKAP8L, PLEC, PPIH, RPS7, RPL19, TXN, DNAJA1, HNRNPH3, GNB1L, SCARB2, DYNLT3,
EIF2S1, TIA1, TMEM33, TUBB4A, NDUFV1, PRMT5, ALPP, ATXN10, TIAL1, DARS1, SNRPD1, CASP4, SLC25A3, MRPL55, RPS19, AKR7A2, ACTB, HNRNPF, DDX42, SLC6A1, LMNA, RPS13, RPL7A, DES, MRPS18A,
CHMP2A, IGF2BP2, NDUFAF4, FOXRED1, MRPS6, ACP1, FBL, MAPRE1, DDX28, ALDOA, PSMC6, CD2AP, FARSB, RPL13A, ECPAS, TUBA4A, MAGED2, PRKCE, RPS6, DDX6, NDUFB10, HSP90AB1, SNAP29, AARS2, LYPLAL1,
GANAB, CSNK1A1, RPL5, MACROH2A1, PFKL, TMEM109, CNTN1, SNCA, S100A7, DNAJA3, CPSF7, SNRNP200, SYNCRIP, NUDC, NONO, MYL12B, AZU1, TXNDC5, MRPS2, SPTBN1, VAT1, DDX17, MRPL54, HIGD1A, RAB6A,
NUP93, MRPL49, CAPN1, IQGAP1, MYH10, ACAD9, AUP1, KPNA2, PPIF, ENO1, CCT5, PSMD2, AP2B1, CYP11A1, ARAP1, NGRN, ARPC4, SLIRP, LGALS1, GTPBP10, MYDGF, ANP32B, UQCRC1, ATXN2L, DYNLT1,
PYCR1, RAB7A, PSMD12, GUSB, GSN, KRT6A, DIAPH1, EIF3C, DHRS7, GNB2, PCYOX1, POLRMT, HSPA8, MRPL10, STIP1, H1-4, STRAP, HNRNPC, GART, EIF3L, FLOT1, RAB2B, RBM14, HMGB1, PFDN2,
GBA1, RPA1, ATP6V1B2, SLC25A22, GOLGA7, KRT2, HSPBP1, PSMC2, VASP, TMEM205, TNPO3, TIMM9, NUCLEOLIN, ERO1A, PSMA1, COX5B, PRKN, HDAC5, NAA38, GCDH, AK2, SCRIB, UBAP2, PDCD6IP, HIP1R,
EPHX1, HSPH1, HNRNPAB, SCAP, SLC7A5, IMMT, PTCD3, SPRTN, PLP1, PTPN11, SLC25A21, LDHB, SNRPD3, XPO1, RCC1, EDC4, RBM4, SRI, ANKHD1, NACA, ISCA1, PICALM, DLST, ADRM1, ACTN4,
XPOT, GNAI3, POLDIP2, MTX1, AHNAK, MRTO4, CTTN, FMNL1, INPPL1, EIF3E, AP1G1, ITGA2, MRPL22, DHX15, RPN1, MCM4, BUB3, FSCN1, DNAJC11, AKAP1, FANCI, PPIA, YME1L1, SUCLA2, STXBP1,
ATP5F1B, GTF3C3, ACAT2, FASN, TMX1, MCCC2, MRPL12, ATP5F1A, ATP5PF, MRPS5, DRG1, SDCBP, DLD, STAT5B, ADAMTSL4, ATP5F1C, MRPS31, GSTP1, MAP4, MAPK1, MCM3, RPL3, MEMO1, CDIPT, MRPL18,
ATP6V0D1, EIF3M, RPS24, MRRF, BAK1, APMAP, RPLP1, MRPL13, MRPL39, TTC9C, DDX18, RSL1D1, YWHAG, SMC3, MRPL58, TOP1, HBZ, ZMPSTE24, CYB5B, SFXN1, MRPS11, SMCHD1, RAF1, ITM2B, STON2,
RPS21, RHOC, ILF2, CLPB, SF3B3, IRS4, KHSRP, NDUFS8, TRMT10C, MTA2, GRPEL1, PAICS, CD59, ARCN1, VCP, PRKDC, TUBB3, APRT, MRPS34, AIFM1, SKP1, ANXA1, SLC25A12, DPYSL2, PTBP1,
VCAM1, SNRPD2, SIRT7, OXA1L, EFTUD2, PYCR2, VARS2, HMGA1, RPS23, PPP6R3, EIF3H, IPO5, NDUFS1, HP1BP3, DDX1, PTCD1, ZYX, ALG1, MDN1, PMPCB, ASB14, LANCL1, BAX, DCD, MCU,
MRPS21, LONP1, VARS1, HNF4A, RPS5, COQ8A, SSR1, RHBDD2, PRPF8, STAT2, NTM, NDUFA5, PARP1, EEF1D, TOMM22, IRAK1, PELO, RAB10, FAM186B, MYL12A, MRPL14, TOP2A, CBR1, SNU13, GNB3,
UBE2M, TUBA1C, GALK1, FBXO6, FLNB, RACK1, ADRB2, SAR1B, SACM1L, SYP, HNRNPU, SSR4, EIF4G2, MRPL19, PCBP1, KRT19, PDIA4, MRPL51, TTN, SSRP1, PES1, HSPA6, FUT8, ASNS, HIP1,
XRCC5, RPL17, HLA-A, GTF3C6, PPP6C, PSMD3, WDR6, ACADVL, SLC3A2, CNOT1, SF3A1, SDF4, KRT8, CAV1, DNM2, GAPDH, MAPK3, MRPL28, PGRMC2, RPL11, HSD17B12, LAGE3, ATP6V1A, BAG3, ERAL1,
CKAP4, CD4, EEF1G, PRPF3, RPS28, CFL1, RPLP0, TUBB2A, MTPAP, CAD, MMAB, RPL30, MMGT1, ANXA5, EIF3D, IKBKE, HARS2, ARPC3, ATP5PB, HLA-C, PIN1, STS, DDX21, ACTC1, SRSF1,
FUS, PPID, GTF2B, HK2, PANK2, MRPL11, UQCRH, YBX1, PRDX6, SFN, PHB2, POLR2H, SEC61A1, RAB21, AASS, SRSF6, MRPL47, ERLEC1, XRCC6, HNRNPA0, CSNK2B, CHCHD6, VDAC2, GIGYF1, SEC24C,
RAB14, PLSCR1, PARS2, SARS1, CCT6A, PSMB6, OAT, MRPL37, TUBA1A, ACTR3, GOT2, SDF2L1, HM13, GCN1, SNX3, PCNA, SNAP25, PUSL1, ETFA, DDX39B, NPM1, HTT, RPL27, MYBBP1A, NAP1L1,
RPL28, FUBP1, UTP18, EIF4A2, ITGB1, PDCD10, UFL1, ETF1, NUP188, C3, EIF3K, NDUFB9, SLC25A19, LSM3, TRAPPC3, EIF4H, NDUFAF3, TPM3, CD44, MLLT11, C1QBP, SEC22B, PTGES3, VCL, AP2M1,
GRB2, SMC4, ECI1, KIF5B, AP2S1
